Organism: Mus musculus
Source: Gene Ontology annotations
Aspect: molecular function
Evidence codes: IEA electronic annotation; ISO sequence orthology

Genes annotated directly (4):
- Artn (artemin): enables, IEA; ISO PMID:10673327; ISO PMID:9883723
- Gdnf: enables, IEA; ISO
- Nrtn (neurturin): enables, IEA
- Pspn (persephin): enables, IEA

GO term: glial cell-derived neurotrophic factor receptor binding
A growth factor that binds selectively and non-covalently to glial cell-derived neurotrophic factor receptors.
Identifier: GO:0030116
Parent terms: is a growth factor receptor binding
